Set: Chloroplast part
Species: Homo sapiens
Database: Enrichr library Jensen COMPARTMENTS
Set type: proteins located in a subcellular compartment
Resource: http://compartments.jensenlab.org/

Genes (290):
5S, A4GALT, ABCC10, ABCC2, ABCG2, ACKR5, ADA, ADAMTS2, ADAR, ADCY5, ADSL, AFF2, AFM, AGL, AIP, AKR1C3, AKT1, ALAD, ALB, ALDH1A1, AP1AR, APEX1, APOBEC3G, ARG2, ARHGEF17,
ARPP21, ATP11A, ATP5F1E, ATP5IF1, ATPAF1, BAG6, BARX1, BDKRB1, BFSP2, BGLAP, BMPR2, BRI3, C1S, CA1, CACNA2D1, CACNB3, CACNB4, CARS1, CAT, CAVIN2, CCR10, CD248, CD44, CD47, CDSN,
CGA, CHRDL2, CHURC1, CIC, CLPP, CLPS, COMMD3, COQ9, CPOX, CR1, CRYZ, CSAD, CTPS1, CTSC, CXCR4, CXXC5, CYP19A1, CYP24A1, CYP26A1, DECR1, DELEC1, DET1, DGKQ, DLD, DNPH1,
DRAP1, DRD2, EEF1A1, EFS, ELK4, EPCAM, EPHA2, ERBB2, ETHE1, EXOSC1, EXT1, F2, F5, FAAH, FARP1, FBP1, FBP2, FDXR, FECH, FES, FGFR2, FKBP2, FSD1, FZD8, GAPDH,
GBX1, GDPGP1, GPI, GPR152, GREM2, GRPEL1, GSR, GSTO2, GZMM, HDC, HMBS, HNF1A, HOXA4, HOXC6, HOXD10, HOXD12, HSA-MIR-424-5P, HSPA2, HSPA4, HSPB8, HSPD1, IFT80, IGLL1, IGLL5, IL20RA,
IL20RB, INS, IRGC, ITGA6, ITPA, KANTR, KLHL27, KRT23, KRT75, LMOD1, LMX1B, LRRC25, LTC4S, MAMLD1, MAPK8IP1, MC3R, MC4R, MC5R, MDH1, ME3, MGAM, MGP, MOXD1, MSC, MT-CO3,
MT-CYB, MT-TM, MYDGF, MYMK, NAB1, NALF2, NANOG, NAT8, NFYC, NLE1, NME3, NOTCH1, NPFF, NPFFR1, NPFFR2, NPR1, NUDT3, OLAH, OMA1, OPN1SW, OPRM1, OXA1L, PAH, PBX3, PCBD1,
PES1, PGAM2, PGAP3, PHOSPHO2, PNKD, PNLIP, PNMA1, PNMA6B, PNPT1, POLR2E, POU5F1, PPP4R3B, PRAC1, PRDM10, PRDX5, PROM1, PSEN1, PSENEN, PTCHD3, PTTG1IP, PTX4, PYCR1, PYGB, PYGL, PYGM,
RAB15, RASD2, RCN1, RETREG1, RGL2, RGL3, RHBDF2, RHCE, RIBC2, RNH1, RPIA, RPL12, RPL14, RPL21, RPL22, RPL23A, RPL27, RPL28, RPL36, RPL5, RPL8, RPS12, RPS18, RPS19, RPS2,
RPS3, RPS8, RRS1, SAMHD1, SAMM50, SCARNA28, SCNN1B, SERPINA1, SERPINA10, SLC16A8, SLC25A1, SLC25A3, SLC26A2, SLC26A3, SLC45A3, SLC4A4, SLC4A8, SLC6A3, SLC6A8, SNORA22, SNORA80E, SNRPB, SOX2, SP100, SPMAP2,
SPOCK1, SPX, SRI, SRP54, SRR, STAT3, STX8, SYNRG, TAF2, TGM1, TGM2, TGM3, TGM4, TIMM8B, TOB2, TP53, TRAPPC11, TRARG1, TRPC4, TRS-GCT4, TTPA, TXN, TXNDC9, TYRO3, TYRP1,
U5, UBR1, UMPS, UQCRFS1, USP21, VPS72, WDTC1, WFS1, XK, YBEY, YME1L1, ZFHX4, ZMYM2, ZNF346, ZSWIM2
